Organism: Macaca mulatta
Source: Gene Ontology annotations
Aspect: biological process
Evidence codes: IEA electronic annotation

Genes annotated directly (1):
- GSN (gelsolin): involved in, IEA

Further genes annotated to more specific terms (2):
ABL1, DOCK8

GO term: regulation of establishment of T cell polarity
Any process that modulates the frequency, rate or extent of establishment of T cell polarity.
Identifier: GO:1903903
Synonyms: regulation of establishment of T lymphocyte polarity; regulation of establishment of T-cell polarity; regulation of establishment of T-lymphocyte polarity; regulation of T cell polarization; regulation of T lymphocyte polarization; regulation of T-cell polarization
Parent terms: is a regulation of establishment of cell polarity
Regulates: regulates establishment of T cell polarity
Child terms with annotated genes: positive regulation of establishment of T cell polarity (2)
